Organism: Homo sapiens
Source: Enrichr library GO Biological Process 2026
Set type: genes annotated to a Gene Ontology biological process
Resource: http://www.geneontology.org/

Genes (292):
ABCA7 ADAM8 ADAM9 ADRA1A ADRA1B ADRA1D ADRA2A ADRA2B ADRA2C ADRB1 ADRB2 ADRB3 AGER AKAP13 ALOX12B APIP APOE APP ATP6AP2 AVPI1 AVPR1B BCAR3 BMP2 BTLA CARTPT
CAV1 CAV2 CAV3 CBLC CCN1 CD24 CD40 CD81 CDK12 CEACAM1 CHRNA7 CLEC7A COPS5 CRIPTO CSF1R CX3CL1 DAB2IP DAG1 DHX33 DRD1 DRD4 DRD5 DUSP1 DUSP13B DUSP16
DUSP19 DUSP2 DUSP26 DUSP29 DUSP3 DUSP4 DUSP5 DUSP6 DUSP8 EBI3 EDN1 EDN3 EGF EGFR EIF2AK2 EPGN EPHA2 EPHA7 EPHA8 EPHB1 ERBB2 ERBB3 ERBB4 ERP29 F2R
F2RL1 FAS FCRL3 FGF1 FGF10 FGF16 FGF17 FGF18 FGF19 FGF2 FGF20 FGF21 FGF22 FGF23 FGF3 FGF4 FGF5 FGF6 FGF7 FGF8 FGF9 FGFR1 FGFR2 FGFR3 FLT1
FLT3 FLT4 FN1 FZD7 GBA1 GDF15 GFRAL GH1 GHR GHRL GPER1 GPR101 GPR37 GPR37L1 GRAP GRAP2 GRB2 GREM1 GRM4 GSDME GSTP1 HGF HMGB1 HRAS IAPP
IGF1 IGF1R IGF2 IGFBP6 IL11 IL11RA IL15 IL15RA IL1A IL1B IL1R1 IL1RAP IL27 IL27RA IL2RB IL2RG IL34 IL6 IL6R IL6ST INAVA INS INSR IQGAP1 IRAK3
JCAD KDR KIT KRAS KSR1 LAMTOR1 LAPTM5 LAT LAX1 LBH LEP LGALS9 LIF LILRA5 LILRB4 LPAR1 LRRK2 LYN MADD MAP2K1 MAP2K2 MAP3K7 MAP4K1 MAP4K4 MAPK1
MAPK3 MAPK8IP1 MAPK8IP2 MAPK8IP3 MDFI MDFIC MDFIC2 MEF2C MINK1 MOS MYDGF MYOC NBR1 NEK10 NF1 NOD2 NTF3 NTRK2 NTRK3 OSM P2RX7 PAGE4 PAK1 PAK2 PAK3
PAK4 PAK5 PAK6 PDGFA PDGFB PEBP1 PECAM1 PELI2 PER1 PHB2 PHLPP1 PIK3CB PIK3R2 PKHD1 PLA2G1B PLCG2 PP2D1 PPARG PPEF2 PPIA PRDM11 PRDM15 PRKCD PSMD10 PTPN6
PTPRC PTPRJ RAF1 RAP2A RASGRF1 RASGRP1 REN RET RIT2 RNF41 ROBO1 ROCK1 ROCK2 ROS1 RRAS RYK SACK1D SBNO1 SH2B3 SH3GL2 SHC1 SHOC2 SLA SLCO3A1 SMPD1
SOD1 SOX2 SPRED1 SPRED2 SPRY3 STK3 STK4 STK40 STYX STYXL2 SYK TAB1 TAB2 TAB3 TAOK2 TAOK3 TBX1 TEK TGFA TGFB1 TGFBR3 THBS1 THPO TLR9 TNF
TNFRSF14 TNFSF11 TNIK TRAF7 TRIB1 TRIB3 TRIM5 UCHL1 ULK4 VEGFA VRK2 WNT4 WNT5A WWC1 YWHAZ ZDHHC17 ZNF622

Gene list: Regulation of MAPK Cascade (GO:0043408)
